# SMAD1 (SMAD family member 1)

Organism: Homo sapiens
Source: ChEA3 tissue library, circulatory
Content: genes co-expressed with the factor in samples of this tissue

Co-expressed genes (300):
ERG DACH1 VASH1 RAB15 FGD5 TGFBRAP1 TIPE1 KIAA1671 MED12 PRXL2A RP11-386I14.2 DYSF MAML3 CLEC14A CAV1 FAM124B MYO5C CAVIN2 ECSCR BMX BCL6B SNCAIP GIMAP6 TM4SF1 DAPK1
RGS3 GIMAP8 TCN2 HCRTR1 LRRC70 TMEM88 KDR HHEX MAP3K3 PIR ZNF521 MANSC1 EXOC6 NRARP PECAM1 ARRB1 CYRIA PPP1R16B MARCHF8 RTL10 CALHM4 GIMAP1 CCDC178 ITPRID2 TM4SF18
CD109 GIMAP1-GIMAP5 IPO9 C1orf115 NRROS CRYBG1 SHE SNCA PDGFB CYP26A1 TAL1 CCM2L PALMD CPNE2 ARHGEF15 WNT9A HTR1B MFNG ARHGAP27 SHROOM4 CD34 MTUS1 CDH5 BEX4 LHX6
PDE4B FLT4 L3MBTL3 GRAP PCDH12 TIE1 PALD1 YPEL2 DIPK1B ZNF608 ARHGAP31 CPPED1 CTNND1 FRMD4B HIP1R OSBP2 KLRG1 LRRC8C BEND7 SEC14L1 ZSCAN16 N4BP3 CCNJ FAM43A CASP10
CLDN7 ARSL RHOJ RALB CAPN11 PDE2A FAM89A TSPAN15 PRKCH CTBP2 PPM1F HIP1 SPNS2 ARSD SWAP70 SULT1C4 TMEM39B TSPAN18 GFOD2 CASP6 MTND5P11 MAP3K11 JUP FAM78A WASF2
RNF144A GIMAP4 EHD4 PLD2 PSORS1C1 BMP4 PRPSAP1 SH3TC1 LBR HECTD3 ZMYM3 VWF PRICKLE1 SPTLC2 ROBO4 SPRING1 SHROOM2 MARCKSL1 CTCF MYO7A ELAPOR2 BCL2L10 PCDH19 GIMAP2 ESAM
DEPP1 ARVCF C6orf141 MMRN2 EIF3FP3 CCDC88C MTMR10 RP11-345P4.6 HOXA9 CASP12 ACE S1PR1 FDPS IPO11 NR5A2 GNG11 DOCK4 CCNJL DOCK9 THSD1 SLC44A4 LRRC8B BACE2 EIF2B2 PUDP
HLX DMTN SUOX PBX2 F11R SH3BP5 CD93 ICAM2 SLC25A29 ALDH1A2 MAPRE2 ZCCHC3 MAP4K2 PIM3 GARRE1 ARAP3 AC009336.19 RGS7BP MYO6 CEP68 TNFRSF10C JCAD GMPR ITPKB PTPRE
TP53 ASH2L CNRIP1 IL3RA FNBP1L TNFRSF11A CYTH2 FOXO1 TSPAN14 ZNF618 RASIP1 CHST15 NINL CTTNBP2NL SMARCD1 RHOBTB1 WWC3 FLI1 RAPGEF1 PTP4A2P2 SOX7 MID2 ASB9 MYCT1 GASK1B
NOD1 CFI SRGAP2 HID1 GRAPL ARHGEF28 TDRD10 NHSL2 TRAF7 SLC35F2 EPS8L1 EDN1 NBEAL2 SH2D3C THBS1 ADAM15 MMRN1 RP11-864I4.1 SIRAL1 ODAD2 PLCG1 HOXA10 BMF EFEMP1 HAUS4
TMCC3 GRB10 DIPK2B HOXA7 ECE1 BCR LTA4H MERTK FLOT2 GPR143 ANP32A ST6GAL1 VAMP5 UNC13B BMP6 LRIG3 NXN NOA1 HOXD4 CLDN5 RP11-506K19.1 HMG20A TAOK2 VWFP1 ARHGAP17
ARHGEF7 DAB2IP TRIM47 DCHS1 PPP1R3B CCDC25 CETP MECOM SCARF1 CSNK2A2 ABI3 PCDHAC2 JADE3 EFCC1 LMO2 DOCK6 CTDSPL EFNB2 PKD1L1 CDC42BPA SLC23A2 ZFYVE1 FRAT1 BFSP1 NYNRIN
